Transcription factor: TOPORS (TOP1 binding arginine/serine rich protein, E3 ubiquitin ligase)
Species: Homo sapiens
Database: ChEA3 tissue library, liver
Content: genes co-expressed with the factor in samples of this tissue

Co-expressed genes (300):
MORC3, SP4, RIF1, CENPC, SENP6, ATP11B, EPS15, PRPF40A, PPP1R12A, USP15, NPAT, DPY19L2P1, ICE2, MIS18BP1, MTREX, GTF3C3, MTND3P23, STRN, INTS2, DCUN1D1, PHF6, H1-4, NRSN1, DPRXP1, CHD1,
PDIK1L, HAUS6, PBRM1, FOXN2, G2E3, OPA1, H1-3, PPIP5K2, ZGRF1, ITGA4, PIKFYVE, SRFBP1, AC002543.2, IFNK, CLASP2, ZNF451, ZNF850, BRCA2, GPATCH11, CWC22, BCLAF1, KBTBD8, PHIP, H2BC27P, RAPGEF6,
MTCO3P29, GAPVD1, SUZ12, REST, ACAP2, RP11-454L9.2, BMP2K, ZNF800, KIT, CCDC66, SPN, ATP6V0A2, TFRC, ARL5A, BACH1, ERI2, NBAS, MAPK14, TEC, RP11-613C6.4, CEBPZ, PHF3, H2AC18, DDX18P5, HBS1L,
H1-2, CCDC15, ZNF644, ASIC4, ERCC6L2, APC, YOD1, PPEF2, LBR, SMC5, CDC27, CCP110, GPR52, RP11-330C7.3, ZNF510, SHLD2P2, EXOC5, WRN, SEPTIN14P12, CPSF2, LXN, RBL1, H3C4, RP11-474L11.5, H1-5,
EIF4EP1, ZNF484, NEK1, IL9R, SYCP2L, RP11-673E1.3, RP11-549L6.2, RSL24D1P8, SIGLEC6, ST8SIA6, RNF144A, SMU1, NCBP1, RPS6KB1, USP24, MCPH1, AGPAT5, RO60, FBXO5, RPSAP13, ZNF175, WNK3, TRIM33, AC006042.8, CDC40,
CFAP77, FNIP1, TOP2B, TMPO, HPGDS, EPB41, RHAG, PDS5B, TBC1D23, KLF4P1, JAK2, SLC25A21, RHOT1, SACK1A, PRP4K, UBR1, TRIM67, RAPGEF2, H2BC14, MARCHF7, RP11-665C16.1, AP5M1, NAA15, DDX6, CENPE,
DPY19L2, RP4-814D15.1, SAMSN1, SREK1, RP11-767N6.2, CRYBA4, SNX13, PCM1, ANK1, ZNF227, RBM15, USP32, ATAD2B, FBXO34, LMO2, AMMECR1, XPO4, CERKL, CELA2A, KCNH2, SLC25A37, CTDSPL2, PCNX4, KIAA1143, NTRK1,
NOL8, ARHGAP15, WDHD1, CCNJP2, ZNF180, SRSF10, JARID2, DBF4, QTRT1P1, CELA2B, TAFA2, RANBP6, TAF4B, KNL1, SETX, PRG2, AFG2A, CSNK1G2P1, CEP97, PTAR1, RSBN1, CARNMT1, MATR3, EPM2AIP1, ATP5MFP1,
HLTF, ARL4A, PLCG2, TXNDC16, KIF20B, SPTA1, RP11-351O1.4, SOFU1, OSBPL8, KIAA0586, ATM, GVQW1, RP13-228J13.6, HMGN1P8, ALS2, ZNF225, TPP2, FBXO30, RP11-575G13.2, UBR2, UBE3A, CTD-2381F24.1, SPTB, H2AC21, CPA3,
RP11-506H20.2, ERBIN, HSPE1P13, RP11-293A21.2, DDHD1, VPS13A, GCM2, RICTOR, PPM1D, RANBP2, RP11-477E3.2, USP45, NEMF, RP11-613F22.6, FANCM, RP11-107K17.2, DEK, SDHCP3, EPC2, LRRC58, GCSAML, USP37, DUTP7, WSCD2, MTAP,
WAPL, ZNF639, DCP2, RP3-425C14.6, VRK1, ASCC3, GTF2A1, LIN54, MLANA, RB1CC1, MAS1LP1, MCM9, AQR, NUP50, ZNF887P, DDX18, IFT74, OR2AT4, BLM, BRWD1, TTK, OR10Z1, ERFE, RFESD, AC005477.1,
KDM5A, KATNBL1P3, KIAA1586, NAA25, ARHGAP19, MMS22L, VCPIP1, CD36, NUDT4, ZNF782, CLCN3, CWF19L2, RP11-381E24.4, STXBP5, ADD2, POLQ, PROKR1, AC019070.1, PIK3CA, KRR1, WDR7, RP11-299L17.1, KIF18A, ABCE1, AGTPBP1
